RAC-beta serine/threonine-protein kinase (AKT2)
Therapeutic Target Database, literature-reported target

Gene: AKT2
Synonyms: RAC-PK-beta; Protein kinase B beta; Protein kinase Akt-2; PKB beta
Class: Kinase
EC number: EC 2.7.11.1
Function: AKT2 is one of 3 closely related serine/threonine-protein kinases (AKT1, AKT2 and AKT3) called the AKT kinase, and which regulate many processes including metabolism, proliferation, cell survival, growth and angiogenesis. This is mediated through serine and/or threonine phosphorylation of a range of downstream substrates. Over 100 substrate candidates have been reported so far, but for most of them, no isoform specificity has been reported. AKT is responsible of the regulation of glucose uptake by mediating insulin-induced translocation of the SLC2A4/GLUT4 glucose transporter to the cell surface. Phosphorylation of PTPN1 at 'Ser-50' negatively modulates its phosphatase activity preventing dephosphorylation of the insulin receptor and the attenuation of insulin signaling. Phosphorylation of TBC1D4 triggers the binding of this effector to inhibitory 14-3-3 proteins, which is required for insulin-stimulated glucose transport. AKT regulates also the storage of glucose in the form of glycogen by phosphorylating GSK3A at 'Ser-21' and GSK3B at 'Ser-9', resulting in inhibition of its kinase activity. Phosphorylation of GSK3 isoforms by AKT is also thought to be one mechanism by which cell proliferation is driven. AKT regulates also cell survival via the phosphorylation of MAP3K5 (apoptosis signal-related kinase). Phosphorylation of 'Ser-83' decreases MAP3K5 kinase activity stimulated by oxidative stress and thereby prevents apoptosis. AKT mediates insulin-stimulated protein synthesis by phosphorylating TSC2 at 'Ser-939' and 'Thr-1462', thereby activating mTORC1 signaling and leading to both phosphorylation of 4E-BP1 and in activation of RPS6KB1. AKT is involved in the phosphorylation of members of the FOXO factors (Forkhead family of transcription factors), leading to binding of 14-3-3 proteins and cytoplasmic localization. In particular, FOXO1 is phosphorylated at 'Thr-24', 'Ser-256' and 'Ser-319'. FOXO3 and FOXO4 are phosphorylated on equivalent sites. AKT has an important role in the regulation of NF-kappa-B-dependent gene transcription and positively regulates the activity of CREB1 (cyclic AMP (cAMP)-response element binding protein). The phosphorylation of CREB1 induces the binding of accessory proteins that are necessary for the transcription of pro-survival genes such as BCL2 and MCL1. AKT phosphorylates 'Ser-454' on ATP citrate lyase (ACLY), thereby potentially regulating ACLY activity and fatty acid synthesis. Activates the 3B isoform of cyclic nucleotide phosphodiesterase (PDE3B) via phosphorylation of 'Ser-273', resulting in reduced cyclic AMP levels and inhibition of lipolysis. Phosphorylates PIKFYVE on 'Ser-318', which results in increased PI(3)P-5 activity. The Rho GTPase-activating protein DLC1 is another substrate and its phosphorylation is implicated in the regulation cell proliferation and cell growth. AKT plays a role as key modulator of the AKT-mTOR signaling pathway controlling the tempo of the process of newborn neurons integration during adult neurogenesis, including correct neuron positioning, dendritic development and synapse formation. Signals downstream of phosphatidylinositol 3-kinase (PI(3)K) to mediate the effects of various growth factors such as platelet-derived growth factor (PDGF), epidermal growth factor (EGF), insulin and insulin-like growth factor I (IGF-I). AKT mediates the antiapoptotic effects of IGF-I. Essential for the SPATA13-mediated regulation of cell migration and adhesion assembly and disassembly. May be involved in the regulation of the placental development.

Drugs by highest clinical status
Investigative: PHT-427 (inhibitor); Akt inhibitor VIII (inhibitor); PMID20005102C1 (inhibitor)
